# Primary Ovarian Insufficiency

Organism: Homo sapiens
Source: Harmonizome dataset HuGE Navigator Gene-Phenotype Associations
Set type: phenotype
Association: gene-phenotype associations by automated GWAS curation
Measurement: genetic association by text-mining

An ovarian disease where ovaries do not produce estrogen despite high levels of circulating gonadotropins in women under 40. (Human Disease Ontology, DOID_5426)

Genes (77):
ACE, ADAMTS19, ADIPOQ, AGT, AGTR1, AMHR2, AR, BMP15, BMP4, BRCA1, BRCA2, BRSK1, CARD11, CDKN1B, CITED2, CPEB1, CXCL12, CYB561, CYP19A1, CYP2C19, CYP2C9, CYP2E1, CYP3A4, CYP3A5, DICER1,
DMC1, DROSHA, ESR1, ESR2, FANCA, FMR1, FOXE1, FOXO3, FOXO4, FSHR, FST, GDF9, HK3, HLA-A, HLA-B, HLA-C, HLA-DQB1, HLA-DRB1, HSD17B4, IGF2R, INHA, KDR, LAMC1, MIR1468, MIR196A2,
MIR518C, MTHFR, MYADML, NOS3, NR5A1, NRXN1, PCDH11X, POLG, POU5F1, PRKN, PRLR, RAN, SALL4, SERPINE1, SF1, SKP2, SOHLH2, SYCE1, TG, TGFBR2, TGFBR3, TGIF2LX, TNF, TYMS, VEGFA,
WNT5A, XPO5
